B.alap
Caenorhabditis elegans, WormBase anatomy annotations

post-embryonic cell of pedigree B.alap

Identifier: WBbt:0007047
Parent terms: is a post-embryonic cell

Genes expressed here (1):
- lin-29 (C2H2-type domain-containing protein;Zinc finger transcription factor lin-29): WBPaper00003403
